# Disopyramide Action Pathway

Organism: Homo sapiens
Source: SMPDB, Enrichment Map gene sets

Genes (47):
- ABCC8 (ATP binding cassette subfamily C member 8)
- ABCC9 (ATP binding cassette subfamily C member 9)
- ADRB1 (adrenoceptor beta 1)
- ALG10B (ALG10 alpha-1,2-glucosyltransferase B)
- ATP1A1 (ATPase Na+/K+ transporting subunit alpha 1)
- ATP1A2 (ATPase Na+/K+ transporting subunit alpha 2)
- ATP1A3 (ATPase Na+/K+ transporting subunit alpha 3)
- ATP1A4 (ATPase Na+/K+ transporting subunit alpha 4)
- ATP1B1 (ATPase Na+/K+ transporting subunit beta 1)
- ATP1B2 (ATPase Na+/K+ transporting subunit beta 2)
- ATP1B3 (ATPase Na+/K+ transporting subunit beta 3)
- ATP1B4 (ATPase Na+/K+ transporting family member beta 4)
- ATP2A2 (ATPase sarcoplasmic/endoplasmic reticulum Ca2+ transporting 2)
- CACNA1C (calcium voltage-gated channel subunit alpha1 C)
- CACNA1G (calcium voltage-gated channel subunit alpha1 G)
- CACNA1H (calcium voltage-gated channel subunit alpha1 H)
- CACNA2D2 (calcium voltage-gated channel auxiliary subunit alpha2delta 2)
- CACNB1 (calcium voltage-gated channel auxiliary subunit beta 1)
- CHRM2 (cholinergic receptor muscarinic 2)
- DLG1 (discs large MAGUK scaffold protein 1)
- FXYD2 (FXYD domain containing ion transport regulator 2)
- HCN4 (hyperpolarization activated cyclic nucleotide gated potassium channel 4)
- KCNA5 (potassium voltage-gated channel subfamily A member 5)
- KCND3 (potassium voltage-gated channel subfamily D member 3)
- KCNE1 (potassium voltage-gated channel subfamily E regulatory subunit 1)
- KCNE2 (potassium voltage-gated channel subfamily E regulatory subunit 2)
- KCNH2 (potassium voltage-gated channel subfamily H member 2)
- KCNIP2 (potassium voltage-gated channel interacting protein 2)
- KCNJ11 (potassium inwardly rectifying channel subfamily J member 11)
- KCNJ2 (potassium inwardly rectifying channel subfamily J member 2)
- KCNJ3 (potassium inwardly rectifying channel subfamily J member 3)
- KCNJ4 (potassium inwardly rectifying channel subfamily J member 4)
- KCNJ5 (potassium inwardly rectifying channel subfamily J member 5)
- KCNJ8 (potassium inwardly rectifying channel subfamily J member 8)
- KCNK1 (potassium two pore domain channel subfamily K member 1)
- KCNQ1 (potassium voltage-gated channel subfamily Q member 1)
- PLN (phospholamban)
- PRKACA (protein kinase cAMP-activated catalytic subunit alpha)
- PRKAR1A (protein kinase cAMP-dependent type I regulatory subunit alpha)
- RYR2 (ryanodine receptor 2)
- SCN5A (sodium voltage-gated channel alpha subunit 5)
- SLC8A1 (solute carrier family 8 member A1)
- SNTA1 (syntrophin alpha 1)
- SNTB1 (syntrophin beta 1)
- SNTB2 (syntrophin beta 2)
- TPM1 (tropomyosin 1)
- TPM2 (tropomyosin 2)

Identifier: SMP0000325
